# ATP-dependent histone chaperone activity

Organism: Macaca mulatta
Source: Gene Ontology annotations
Aspect: molecular function
Evidence codes: IEA electronic annotation

Binding to and carrying a histone or a histone complex to unload or deposit it as a nucleosome, driven by ATP hydrolysis.

Genes annotated directly (2):
- MYD88 (MYD88 innate immune signal transduction adaptor): enables, IEA
- SMARCAD1 (SWI/SNF-related, matrix-associated actin-dependent regulator of chromatin, subfamily a, containing DEAD/H box 1): enables, IEA

Identifier: GO:0140674
Parent terms: is a catalytic activity, acting on a protein; is a ATP-dependent chromatin remodeler activity; is a histone chaperone activity
